Disease: asthma
Species: Caenorhabditis elegans
Database: Alliance of Genome Resources disease annotations
Description: A bronchial disease that is characterized by chronic inflammation and narrowing of the airways, which is caused by a combination of environmental and genetic factors. The disease has symptom recurring periods of wheezing (a whistling sound while breathing), has symptom chest tightness, has symptom shortness of breath, has symptom mucus production and has symptom coughing.
Identifier: DOID:2841
Synonyms: AS1; asthmas; bronchial asthma
Parent terms: is a respiratory allergy; is a bronchial disease; is a obstructive lung disease
Child terms with annotated genes: chronic asthma (69); acute asthma (3)
Evidence codes: IEA electronic annotation

Associated genes (232):
- cyp-14A3: implicated via orthology, IEA based on CYP2D6 (Hsa)
- cah-2: implicated via orthology, IEA based on CA10 (Hsa)
- gst-22: marker via orthology, IEA based on HPGDS (Hsa)
- prmt-5: marker via orthology, IEA based on Prmt5 (Rno)
- cyp-35A3 (CYtochrome P450 family): marker via orthology, IEA based on CYP2E1 (Hsa), CYP2R1 (Hsa) | implicated via orthology, IEA based on CYP2R1 (Hsa); IEA based on CYP2D6 (Hsa), CYP2R1 (Hsa)
- B0205.4: implicated via orthology, IEA based on FUT2 (Hsa)
- pik-1: implicated via orthology, IEA based on IRAK3 (Hsa); IEA based on IRAK1 (Hsa), IRAK4 (Hsa)
- ZK1240.1: implicated via orthology, IEA based on MEFV (Hsa)
- mthf-1: implicated via orthology, IEA based on MTHFR (Hsa)
- cyp-33E1: implicated via orthology, IEA based on CYP2R1 (Hsa); IEA based on CYP2D6 (Hsa), CYP2R1 (Hsa) | marker via orthology, IEA based on CYP2E1 (Hsa), CYP2R1 (Hsa)
- pgp-9: marker via orthology, IEA based on ABCB1 (Hsa)
- cyp-34A7: marker via orthology, IEA based on CYP2E1 (Hsa), CYP2R1 (Hsa) | implicated via orthology, IEA based on CYP2R1 (Hsa); IEA based on CYP2D6 (Hsa), CYP2R1 (Hsa)
- parp-1: implicated via orthology, IEA based on PARP1 (Hsa)
- cyp-23A1: implicated via orthology, IEA based on CYP2R1 (Hsa); IEA based on CYP2D6 (Hsa), CYP2R1 (Hsa) | marker via orthology, IEA based on CYP2E1 (Hsa), CYP2R1 (Hsa)
- rnt-1: implicated via orthology, IEA based on Runx3 (Mmu)
- cyp-33C7: implicated via orthology, IEA based on CYP2R1 (Hsa); IEA based on CYP2D6 (Hsa), CYP2R1 (Hsa) | marker via orthology, IEA based on CYP2E1 (Hsa), CYP2R1 (Hsa)
- pinn-1: implicated via orthology, IEA based on Pin1 (Rno)
- chil-11: implicated via orthology, IEA based on CHI3L1 (Hsa)
- klp-20: implicated via orthology, IEA based on KIF3A (Hsa) | marker via orthology, IEA based on KIF3A (Hsa)
- cyp-36A1: implicated via orthology, IEA based on CYP2R1 (Hsa); IEA based on CYP2D6 (Hsa), CYP2R1 (Hsa) | marker via orthology, IEA based on CYP2E1 (Hsa), CYP2R1 (Hsa)
- gst-1 (Glutathione S-transferase P): implicated via orthology, IEA based on GSTP1 (Hsa)
- chil-2: implicated via orthology, IEA based on CHI3L1 (Hsa)
- cyp-33B1: implicated via orthology, IEA based on CYP2R1 (Hsa); IEA based on CYP2D6 (Hsa), CYP2R1 (Hsa) | marker via orthology, IEA based on CYP2E1 (Hsa), CYP2R1 (Hsa)
- argn-1: implicated via orthology, IEA based on ARG1 (Hsa); IEA based on ARG2 (Hsa)
- gst-4 (Glutathione S-transferase 4): marker via orthology, IEA based on HPGDS (Hsa)
- ver-4: marker via orthology, IEA based on KDR (Hsa)
- egrh-1: implicated via orthology, IEA based on EGR1 (Hsa)
- ZK1240.2: implicated via orthology, IEA based on MEFV (Hsa)
- dach-1: implicated via orthology, IEA based on CYP2D6 (Hsa), CYP2R1 (Hsa); IEA based on CYP2R1 (Hsa) | marker via orthology, IEA based on CYP2E1 (Hsa), CYP2R1 (Hsa)
- pgp-14: marker via orthology, IEA based on ABCB1 (Hsa)
- acn-1: implicated via orthology, IEA based on ACE (Hsa)
- hmp-1: implicated via orthology, IEA based on CTNNA3 (Hsa)
- cyp-33D1: implicated via orthology, IEA based on CYP2D6 (Hsa), CYP2R1 (Hsa); IEA based on CYP2R1 (Hsa) | marker via orthology, IEA based on CYP2E1 (Hsa), CYP2R1 (Hsa)
- gst-27: marker via orthology, IEA based on HPGDS (Hsa)
- paf-1: implicated via orthology, IEA based on PLA2G7 (Hsa)
- chil-17: implicated via orthology, IEA based on CHI3L1 (Hsa)
- gst-5: marker via orthology, IEA based on HPGDS (Hsa)
- cyp-34A6: implicated via orthology, IEA based on CYP2D6 (Hsa), CYP2R1 (Hsa); IEA based on CYP2R1 (Hsa) | marker via orthology, IEA based on CYP2E1 (Hsa), CYP2R1 (Hsa)
- sod-3: implicated via orthology, IEA based on SOD2 (Hsa)
- gst-35: marker via orthology, IEA based on HPGDS (Hsa)
- unc-63: implicated via orthology, IEA based on CHRNA2 (Hsa)
- gst-29: marker via orthology, IEA based on HPGDS (Hsa)
- lec-9 (Galectin): implicated via orthology, IEA based on LGALS3 (Hsa)
- hmgr-1: implicated via orthology, IEA based on HMGCR (Hsa)
- rep-1: implicated via orthology, IEA based on CHML (Hsa)
- C45B11.6: implicated via orthology, IEA based on EPHX1 (Hsa)
- cyp-33C1: marker via orthology, IEA based on CYP2E1 (Hsa), CYP2R1 (Hsa) | implicated via orthology, IEA based on CYP2D6 (Hsa), CYP2R1 (Hsa); IEA based on CYP2R1 (Hsa)
- hda-3 (Histone deacetylase): marker via orthology, IEA based on HDAC2 (Hsa)
- cyp-33C4: implicated via orthology, IEA based on CYP2D6 (Hsa), CYP2R1 (Hsa); IEA based on CYP2R1 (Hsa) | marker via orthology, IEA based on CYP2E1 (Hsa), CYP2R1 (Hsa)
- W01A11.1: implicated via orthology, IEA based on EPHX1 (Hsa)
- gst-19: marker via orthology, IEA based on HPGDS (Hsa)
- Y45G12C.3: implicated via orthology, IEA based on GSTP1 (Hsa)
- skpo-2: implicated via orthology, IEA based on MPO (Hsa); IEA based on EPX (Hsa) | marker via orthology, IEA based on EPX (Hsa); IEA based on EPX (Hsa), MPO (Hsa)
- lec-7: implicated via orthology, IEA based on LGALS3 (Hsa)
- tkr-1: marker via orthology, IEA based on TACR1 (Hsa)
- F43C11.8: implicated via orthology, IEA based on MEFV (Hsa)
- skpo-1: marker via orthology, IEA based on EPX (Hsa); IEA based on EPX (Hsa), MPO (Hsa) | implicated via orthology, IEA based on MPO (Hsa); IEA based on EPX (Hsa)
- cyp-44A1: implicated via orthology, IEA based on CYP27B1 (Hsa) | marker via orthology, IEA based on CYP24A1 (Hsa), CYP27B1 (Hsa)
- cyp-35C1: implicated via orthology, IEA based on CYP2D6 (Hsa), CYP2R1 (Hsa); IEA based on CYP2R1 (Hsa) | marker via orthology, IEA based on CYP2E1 (Hsa), CYP2R1 (Hsa)
- mif-1: implicated via orthology, IEA based on MIF (Hsa), Mif (Rno); IEA based on MIF (Hsa) | marker via orthology, IEA based on MIF (Hsa)
- rme-4: implicated via orthology, IEA based on DENND1B (Hsa)
- pat-3: implicated via orthology, IEA based on ITGB3 (Hsa), Itgb6 (Mmu)
- cyp-35D1: marker via orthology, IEA based on CYP2E1 (Hsa), CYP2R1 (Hsa) | implicated via orthology, IEA based on CYP2R1 (Hsa); IEA based on CYP2D6 (Hsa), CYP2R1 (Hsa)
- elpc-1: implicated via orthology, IEA based on ELP1 (Hsa)
- gst-37: marker via orthology, IEA based on HPGDS (Hsa)
- cyp-35B2 (CYtochrome P450 family): marker via orthology, IEA based on CYP2E1 (Hsa), CYP2R1 (Hsa) | implicated via orthology, IEA based on CYP2R1 (Hsa); IEA based on CYP2D6 (Hsa), CYP2R1 (Hsa)
- adm-2: marker via orthology, IEA based on ADAM8 (Hsa); IEA based on ADAM33 (Hsa) | implicated via orthology, IEA based on ADAM33 (Hsa), Adam33 (Mmu); IEA based on ADAM33 (Hsa)
- rcs-1: implicated via orthology, IEA based on MEFV (Hsa)
- gst-10: implicated via orthology, IEA based on GSTM1 (Hsa), GSTP1 (Hsa); IEA based on GSTP1 (Hsa); IEA based on GSTM1 (Hsa); 1 more | marker via orthology, IEA based on GSTM3 (Hsa)
- gst-7: marker via orthology, IEA based on HPGDS (Hsa)
- C29A12.6 (VWFA domain-containing protein): implicated via orthology, IEA based on COL6A5 (Hsa)
- sma-6: marker via orthology, IEA based on BMPR1B (Hsa)
- mlt-7: implicated via orthology, IEA based on EPX (Hsa); IEA based on MPO (Hsa) | marker via orthology, IEA based on EPX (Hsa); IEA based on EPX (Hsa), MPO (Hsa)
- gst-16: marker via orthology, IEA based on HPGDS (Hsa)
- csp-1: marker via orthology, IEA based on CASP1 (Hsa)
- cah-1: implicated via orthology, IEA based on CA10 (Hsa)
- gst-24: marker via orthology, IEA based on HPGDS (Hsa)
- prmt-1 (Protein arginine N-methyltransferase 1): marker via orthology, IEA based on Prmt1 (Rno)
- gst-38: marker via orthology, IEA based on HPGDS (Hsa)
- pgp-8: marker via orthology, IEA based on ABCB1 (Hsa)
- lec-8: implicated via orthology, IEA based on LGALS3 (Hsa)
- cyp-34A10: implicated via orthology, IEA based on CYP2D6 (Hsa), CYP2R1 (Hsa); IEA based on CYP2R1 (Hsa) | marker via orthology, IEA based on CYP2E1 (Hsa), CYP2R1 (Hsa)
- cyp-35A2: implicated via orthology, IEA based on CYP2D6 (Hsa), CYP2R1 (Hsa); IEA based on CYP2R1 (Hsa) | marker via orthology, IEA based on CYP2E1 (Hsa), CYP2R1 (Hsa)
- skn-1 (BZIP domain-containing protein;Protein skinhead-1): marker via orthology, IEA based on NFE2L2 (Hsa)
- svh-5: implicated via orthology, IEA based on EHF (Hsa)
- ctl-3: marker via orthology, IEA based on CAT (Hsa) | implicated via orthology, IEA based on CAT (Hsa)
- ador-1: implicated via orthology, IEA based on ADORA1 (Hsa), ADORA2A (Hsa) | marker via orthology, IEA based on ADORA1 (Hsa)
- mlt-11: marker via orthology, IEA based on AMBP (Hsa)
- K05F1.6: marker via orthology, IEA based on Slc22a1 (Rno)
- cyp-35B1: marker via orthology, IEA based on CYP2E1 (Hsa), CYP2R1 (Hsa) | implicated via orthology, IEA based on CYP2D6 (Hsa), CYP2R1 (Hsa); IEA based on CYP2R1 (Hsa)
- cht-1: implicated via orthology, IEA based on CHI3L1 (Hsa), CHIA (Hsa), CHIT1 (Hsa); IEA based on CHI3L1 (Hsa) | marker via orthology, IEA based on CHI3L1 (Hsa), CHIA (Hsa)
- pde-4: implicated via orthology, IEA based on PDE4D (Hsa)
- ctl-2: marker via orthology, IEA based on CAT (Hsa) | implicated via orthology, IEA based on CAT (Hsa)
- hda-1: marker via orthology, IEA based on HDAC2 (Hsa)
- acy-1: implicated via orthology, IEA based on ADCY9 (Hsa)
- cyp-35A5: marker via orthology, IEA based on CYP2E1 (Hsa), CYP2R1 (Hsa) | implicated via orthology, IEA based on CYP2R1 (Hsa); IEA based on CYP2D6 (Hsa), CYP2R1 (Hsa)
- gst-12: marker via orthology, IEA based on HPGDS (Hsa)
- gst-30: marker via orthology, IEA based on HPGDS (Hsa)
- F56A4.4: implicated via orthology, IEA based on GSTP1 (Hsa)
- F49F1.9: implicated via orthology, IEA based on LGALS3 (Hsa)
- ltah-1.2: marker via orthology, IEA based on LTA4H (Hsa), Lta4h (Rno)
- gst-11: marker via orthology, IEA based on HPGDS (Hsa)
- cyp-35A1: implicated via orthology, IEA based on CYP2R1 (Hsa); IEA based on CYP2D6 (Hsa), CYP2R1 (Hsa) | marker via orthology, IEA based on CYP2E1 (Hsa), CYP2R1 (Hsa)
- cyp-33C12: implicated via orthology, IEA based on CYP2R1 (Hsa) | marker via orthology, IEA based on CYP2E1 (Hsa), CYP2R1 (Hsa)
- tkr-2: implicated via orthology, IEA based on TACR2 (Hsa) | marker via orthology, IEA based on TACR1 (Hsa), Tacr1 (Rno)
- gst-41: implicated via orthology, IEA based on GSTP1 (Hsa)
- gsto-2 (putative glutathione transferase omega-2): implicated via orthology, IEA based on GSTO2 (Hsa)
- pgp-1: marker via orthology, IEA based on ABCB1 (Hsa)
- gst-14: marker via orthology, IEA based on HPGDS (Hsa)
- cyp-33C9: implicated via orthology, IEA based on CYP2D6 (Hsa), CYP2R1 (Hsa); IEA based on CYP2R1 (Hsa) | marker via orthology, IEA based on CYP2E1 (Hsa), CYP2R1 (Hsa)
- gst-8: marker via orthology, IEA based on HPGDS (Hsa)
- src-2: implicated via orthology, IEA based on FYN (Hsa)
- gst-3: marker via orthology, IEA based on HPGDS (Hsa)
- daf-12: implicated via orthology, IEA based on VDR (Hsa)
- cyp-34A5: implicated via orthology, IEA based on CYP2D6 (Hsa), CYP2R1 (Hsa); IEA based on CYP2R1 (Hsa) | marker via orthology, IEA based on CYP2E1 (Hsa), CYP2R1 (Hsa)
- pgp-12: marker via orthology, IEA based on ABCB1 (Hsa)
- cnp-2: marker via orthology, IEA based on MUC1 (Hsa)
- cyp-34A2: implicated via orthology, IEA based on CYP2D6 (Hsa), CYP2R1 (Hsa); IEA based on CYP2R1 (Hsa) | marker via orthology, IEA based on CYP2E1 (Hsa), CYP2R1 (Hsa)
- chil-23: implicated via orthology, IEA based on CHI3L1 (Hsa)
- C02D5.4 (Glutathione S-transferase omega): implicated via orthology, IEA based on GSTO2 (Hsa)
- srp-2: marker via orthology, IEA based on Serpine1 (Rno); IEA based on SERPINE1 (Hsa) | implicated via orthology, IEA based on SERPINE1 (Hsa), SERPINE2 (Hsa); IEA based on SERPINE1 (Hsa)
- K03B8.6: marker via orthology, IEA based on MMP9 (Hsa), Mmp9 (Rno) | implicated via orthology, IEA based on MMP9 (Hsa)
- egrh-2: implicated via orthology, IEA based on EGR1 (Hsa)
- F46A8.3: implicated via orthology, IEA based on LGALS3 (Hsa)
- pgp-6: marker via orthology, IEA based on ABCB1 (Hsa)
- haf-7: implicated via orthology, IEA based on TAP1 (Hsa)
- gop-1: marker via orthology, IEA based on CLEC16A (Hsa)
- nhr-48: implicated via orthology, IEA based on VDR (Hsa)
- gsto-3: implicated via orthology, IEA based on GSTO2 (Hsa)
- cyp-34A9: marker via orthology, IEA based on CYP2E1 (Hsa), CYP2R1 (Hsa) | implicated via orthology, IEA based on CYP2R1 (Hsa); IEA based on CYP2D6 (Hsa), CYP2R1 (Hsa)
- lec-6: implicated via orthology, IEA based on LGALS3 (Hsa)
- cha-1: marker via orthology, IEA based on Chat (Rno)
- chil-15: implicated via orthology, IEA based on CHI3L1 (Hsa)
- pgp-3: marker via orthology, IEA based on ABCB1 (Hsa)
- cyp-35A4: implicated via orthology, IEA based on CYP2D6 (Hsa), CYP2R1 (Hsa); IEA based on CYP2R1 (Hsa) | marker via orthology, IEA based on CYP2E1 (Hsa), CYP2R1 (Hsa)
- srp-7: marker via orthology, IEA based on Serpina1 (Rno)
- chil-18: implicated via orthology, IEA based on CHI3L1 (Hsa)
- cyp-34A8 (CYtochrome P450 family): marker via orthology, IEA based on CYP2E1 (Hsa), CYP2R1 (Hsa) | implicated via orthology, IEA based on CYP2D6 (Hsa), CYP2R1 (Hsa); IEA based on CYP2R1 (Hsa)
- gst-34: marker via orthology, IEA based on HPGDS (Hsa)
- paf-2: implicated via orthology, IEA based on PLA2G7 (Hsa)
- cmtr-1: marker via orthology, IEA based on CMTR1 (Hsa)
- ZK1240.9: implicated via orthology, IEA based on MEFV (Hsa)
- tbx-33: implicated via orthology, IEA based on TBX21 (Hsa)
- adah-1: implicated via orthology, IEA based on ADA (Hsa)
- itr-1: implicated via orthology, IEA based on Itpr1 (Rno)
- cdh-8: marker via orthology, IEA based on PCDH1 (Hsa) | implicated via orthology, IEA based on PCDH1 (Hsa)
- let-23: marker via orthology, IEA based on EGFR (Hsa); IEA based on Egfr (Rno)
- gst-26: marker via orthology, IEA based on HPGDS (Hsa)
- csp-2: marker via orthology, IEA based on CASP1 (Hsa)
- cyp-33E2: implicated via orthology, IEA based on CYP2D6 (Hsa), CYP2R1 (Hsa); IEA based on CYP2R1 (Hsa) | marker via orthology, IEA based on CYP2E1 (Hsa), CYP2R1 (Hsa)
- src-1: implicated via orthology, IEA based on FYN (Hsa)
- W01C8.5: implicated via orthology, IEA based on THBD (Hsa)
- cyp-35B3: implicated via orthology, IEA based on CYP2D6 (Hsa), CYP2R1 (Hsa); IEA based on CYP2R1 (Hsa) | marker via orthology, IEA based on CYP2E1 (Hsa), CYP2R1 (Hsa)
- gar-3: implicated via orthology, IEA based on CHRM1 (Hsa), CHRM2 (Hsa) | marker via orthology, IEA based on CHRM3 (Hsa)
- chil-24: implicated via orthology, IEA based on CHI3L1 (Hsa)
- gst-33: marker via orthology, IEA based on HPGDS (Hsa)
- frm-7: implicated via orthology, IEA based on FRMD6 (Hsa)
- pgp-5: marker via orthology, IEA based on ABCB1 (Hsa)
- ver-1 (Protein ver-1): marker via orthology, IEA based on KDR (Hsa)
- acs-17: implicated via orthology, IEA based on ACSL3 (Hsa)
- dpf-1: implicated via orthology, IEA based on DPP10 (Hsa) | marker via orthology, IEA based on Dpp10 (Rno)
- chil-13: implicated via orthology, IEA based on CHI3L1 (Hsa)
- C32B5.7: marker via orthology, IEA based on CTSS (Hsa) | implicated via orthology, IEA based on CTSS (Hsa)
- acr-8: implicated via orthology, IEA based on CHRNA2 (Hsa)
- oct-1: marker via orthology, IEA based on Slc22a1 (Rno)
- gst-13: marker via orthology, IEA based on HPGDS (Hsa)
- gst-18: marker via orthology, IEA based on HPGDS (Hsa)
- F49F1.11: implicated via orthology, IEA based on LGALS3 (Hsa)
- cyp-34A1: implicated via orthology, IEA based on CYP2R1 (Hsa); IEA based on CYP2D6 (Hsa), CYP2R1 (Hsa) | marker via orthology, IEA based on CYP2E1 (Hsa), CYP2R1 (Hsa)
- cyp-14A2: implicated via orthology, IEA based on CYP2D6 (Hsa)
- gst-17: marker via orthology, IEA based on HPGDS (Hsa)
- chil-8: implicated via orthology, IEA based on CHI3L1 (Hsa)
- gst-2: marker via orthology, IEA based on HPGDS (Hsa)
- cyp-33C11 (CYtochrome P450 family): marker via orthology, IEA based on CYP2E1 (Hsa), CYP2R1 (Hsa) | implicated via orthology, IEA based on CYP2D6 (Hsa), CYP2R1 (Hsa); IEA based on CYP2R1 (Hsa)
- gst-32: marker via orthology, IEA based on HPGDS (Hsa)
- ser-5 (G-protein coupled receptors family 1 profile domain-containing protein): implicated via orthology, IEA based on ADRA1B (Hsa)
- R193.2: implicated via orthology, IEA based on COL6A5 (Hsa)
- gst-20: marker via orthology, IEA based on HPGDS (Hsa)
- zmp-2: marker via orthology, IEA based on Mmp9 (Rno)
- gst-28: marker via orthology, IEA based on HPGDS (Hsa)
- srp-6: marker via orthology, IEA based on Serpina1 (Rno)
- cyp-33D3: implicated via orthology, IEA based on CYP2D6 (Hsa), CYP2R1 (Hsa); IEA based on CYP2R1 (Hsa) | marker via orthology, IEA based on CYP2E1 (Hsa), CYP2R1 (Hsa)
- gsto-1: implicated via orthology, IEA based on GSTO2 (Hsa)
- pvf-1: implicated via orthology, IEA based on Pdgfb (Rno)
- F25D1.3: implicated via orthology, IEA based on IL17F (Hsa) | marker via orthology, IEA based on IL17F (Hsa), Il17f (Rno); IEA based on IL17F (Hsa)
- F56A4.3: implicated via orthology, IEA based on GSTP1 (Hsa)
- cho-1: marker via orthology, IEA based on Slc5a7 (Rno)
- haf-8: implicated via orthology, IEA based on TAP1 (Hsa)
- mod-5: implicated via orthology, IEA based on SLC6A4 (Hsa)
- elt-1: marker via orthology, IEA based on GATA3 (Hsa); IEA based on GATA3 (Hsa), Gata3 (Rno)
- tap-1: implicated via orthology, IEA based on TAB1 (Hsa)
- unc-17: marker via orthology, IEA based on Slc18a3 (Rno)
- sod-2: implicated via orthology, IEA based on SOD2 (Hsa)
- gst-23 (Glutathione S-transferase): implicated via orthology, IEA based on GSTM1 (Hsa); IEA based on GSTM1 (Hsa), GSTP1 (Hsa); IEA based on GSTP1 (Hsa)
- gst-6: marker via orthology, IEA based on HPGDS (Hsa)
- C28G1.6: implicated via orthology, IEA based on MEFV (Hsa)
- cyp-33C8: implicated via orthology, IEA based on CYP2R1 (Hsa); IEA based on CYP2D6 (Hsa), CYP2R1 (Hsa) | marker via orthology, IEA based on CYP2E1 (Hsa), CYP2R1 (Hsa)
- trpa-1: marker via orthology, IEA based on Trpa1 (Rno)
- gst-15: marker via orthology, IEA based on HPGDS (Hsa)
- gst-39: marker via orthology, IEA based on HPGDS (Hsa)
- gst-44: implicated via orthology, IEA based on GSTO2 (Hsa)
- unc-38 (Acetylcholine receptor subunit alpha-type unc-38): implicated via orthology, IEA based on CHRNA2 (Hsa)
- gst-25 (Glutathione S-transferase): implicated via orthology, IEA based on GSTP1 (Hsa)
- F49F1.18: implicated via orthology, IEA based on LGALS3 (Hsa)
- cyp-33C6: implicated via orthology, IEA based on CYP2R1 (Hsa); IEA based on CYP2D6 (Hsa), CYP2R1 (Hsa) | marker via orthology, IEA based on CYP2E1 (Hsa), CYP2R1 (Hsa)
- lec-10: implicated via orthology, IEA based on LGALS3 (Hsa)
- sknr-1: marker via orthology, IEA based on NFE2L2 (Hsa)
- sma-9: implicated via orthology, IEA based on HIVEP2 (Hsa)
- cyp-33A1: implicated via orthology, IEA based on CYP2R1 (Hsa); IEA based on CYP2D6 (Hsa), CYP2R1 (Hsa) | marker via orthology, IEA based on CYP2E1 (Hsa), CYP2R1 (Hsa)
- adh-5: implicated via orthology, IEA based on ADH5 (Hsa) | marker via orthology, IEA based on ADH5 (Hsa)
- cyp-33C3 (CYtochrome P450 family): implicated via orthology, IEA based on CYP2R1 (Hsa); IEA based on CYP2D6 (Hsa), CYP2R1 (Hsa) | marker via orthology, IEA based on CYP2E1 (Hsa), CYP2R1 (Hsa)
- ver-3: marker via orthology, IEA based on KDR (Hsa)
- ZK287.4: marker via orthology, IEA based on AMBP (Hsa)
- pgp-7: marker via orthology, IEA based on ABCB1 (Hsa)
- Y46B2A.3: marker via orthology, IEA based on MUC1 (Hsa)
- ZK1240.3: implicated via orthology, IEA based on MEFV (Hsa)
- zmp-3: marker via orthology, IEA based on Mmp9 (Rno)
- ctl-1: marker via orthology, IEA based on CAT (Hsa) | implicated via orthology, IEA based on CAT (Hsa)
- srp-8: marker via orthology, IEA based on SERPINE1 (Hsa); IEA based on Serpina1 (Rno) | implicated via orthology, IEA based on SERPINE1 (Hsa); IEA based on SERPINE1 (Hsa), SERPINE2 (Hsa)
- cyp-33C2 (CYtochrome P450 family): marker via orthology, IEA based on CYP2E1 (Hsa), CYP2R1 (Hsa) | implicated via orthology, IEA based on CYP2D6 (Hsa), CYP2R1 (Hsa); IEA based on CYP2R1 (Hsa)
- sta-1: marker via orthology, IEA based on Stat4 (Rno), Stat6 (Rno) | implicated via orthology, IEA based on Stat6 (Rno)
- gst-31: marker via orthology, IEA based on HPGDS (Hsa)
- gnrr-4: implicated via orthology, IEA based on F2RL1 (Hsa)
- pgp-2: marker via orthology, IEA based on ABCB1 (Hsa)
- rho-1: marker via orthology, IEA based on Rhoa (Rno)
- gst-21 (glutathione transferase): marker via orthology, IEA based on HPGDS (Hsa)
- gst-9: marker via orthology, IEA based on HPGDS (Hsa)
- acs-4: implicated via orthology, IEA based on ACSL3 (Hsa)
- cyp-14A5 (CYtochrome P450 family): implicated via orthology, IEA based on CYP2D6 (Hsa)
- ltah-1.1: marker via orthology, IEA based on LTA4H (Hsa), Lta4h (Rno)
- pgp-4: marker via orthology, IEA based on ABCB1 (Hsa)
- cyp-33C5: marker via orthology, IEA based on CYP2E1 (Hsa), CYP2R1 (Hsa) | implicated via orthology, IEA based on CYP2R1 (Hsa); IEA based on CYP2D6 (Hsa), CYP2R1 (Hsa)

Further genes annotated to more specific terms (16):
ced-9, cyn-1, cyn-2, cyn-3, cyn-7, hsp-1, nhr-23, ocr-1, ocr-4, osm-9, pgap-3, smp-1, sti-1, T22F3.12, Y45F10D.7, ztf-16
